Organism: Rattus norvegicus
Source: Alliance of Genome Resources disease annotations
Evidence codes: IEA electronic annotation

Associated genes (1):
- Sh3pxd2b (SH3 and PX domains 2B): implicated via orthology, IEA based on SH3PXD2B (Hsa), Sh3pxd2b (Mmu)

Disease: Frank-Ter Haar syndrome
An otopalatodigital syndrome spectrum disorder characterized by megalocornea, multiple skeletal anomalies, characteristic facial dysmorphism (wide fontanels, prominent forehead, hypertelorism, prominent eyes, full cheeks, and micrognathia) and developmental delay that has material basis in homozygous or compound heterozygous mutation in the SH3PXD2B gene on chromosome 5q35.1.
Identifier: DOID:0111789
Synonyms: BORRONE DERMATOCARDIOSKELETAL SYNDROME; Borrone Di Rocco Crovato Syndrome; FTHS; megalocornea, multiple skeletal anomalies, and developmental delay; Melnick-Needles syndrome, autosomal recessive; SH3PXD2B-RELATED CONDITION
Parent terms: is a autosomal recessive disease; is a otopalatodigital syndrome spectrum disorder; is a congenital heart disease; is a syndrome; is a skin disease; is a arthropathy; is a Developmental Disabilities; is a mitral valve prolapse
